Organism: Homo sapiens
Source: Gene Ontology annotations
Aspect: molecular function
Evidence codes: IDA direct assay; IMP mutant phenotype; TAS traceable author statement

Genes annotated directly (4):
- SLC25A17 (solute carrier family 25 member 17): enables, TAS
- SLC25A23 (solute carrier family 25 member 23): enables, IDA PMID:15123600
- SLC25A24 (solute carrier family 25 member 24): enables, IDA PMID:15123600
- SLC25A5 (solute carrier family 25 member 5): enables, IMP PMID:19116139

Further genes annotated to more specific terms (19):
ANKH, LRRC8A, PANX1, SLC17A9, SLC19A1, SLC25A25, SLC25A31, SLC25A4, SLC25A41, SLC25A42, SLC25A47, SLC25A51, SLC25A52, SLC25A53, SLC25A6, SLC35B1, SLC35B2, SLC35B3, SLC46A2

GO term: adenine nucleotide transmembrane transporter activity
Enables the transfer of adenine nucleotides (AMP, ADP, and ATP) from one side of a membrane to the other.
Identifier: GO:0000295
Parent terms: is a purine nucleotide transmembrane transporter activity
Child terms with annotated genes: ATP transmembrane transporter activity (14); ADP transmembrane transporter activity (11); 3'-phosphoadenosine 5'-phosphosulfate transmembrane transporter activity (2); NAD transmembrane transporter activity (5); AMP transmembrane transporter activity (2); cyclic-GMP-AMP transmembrane transporter activity (3)
